Viral encephalitis
Homo sapiens, Human Phenotype Ontology gene annotations

An inflammation of brain parenchyma due to infection with a virus. Viral encephalitis can occur as a rare complication of common infections (eg, herpes virus infections) or can occur as a characteristic presentation of rare viruses (eg, rabies virus infection). Encephalitis may be the only neurologic manifestation of infection, or may occur in association with meningitis, myelitis, radiculitis, or neuritis. Viral encephalitis is associated with neurological dysfunction.

Identifier: HP:0033993
Parent terms: is a Infectious encephalitis; is a Severe infection; is a Unusual viral infection
Child terms with annotated genes: HSV encephalitis (10); EBV encephalitis (1); Enteroviral encephalitis (1)

Genes with this phenotype in their diseases (1):
- DBR1 (debranching RNA lariats 1): encephalitis, acute, infection (viral)-induced, susceptibility to, 11 (OMIM:619441, 7/7)

Further genes annotated to more specific terms (12):
- TLR3 (toll like receptor 3)
- SNORA31 (small nucleolar RNA, H/ACA box 31)
- NCKAP1L (NCK associated protein 1 like)
- HYOU1 (hypoxia up-regulated 1)
- IRF3 (interferon regulatory factor 3)
- CD40LG (CD40 ligand)
- TRAF3 (TNF receptor associated factor 3)
- TBK1 (TANK binding kinase 1)
- STAT1 (signal transducer and activator of transcription 1)
- CD27 (CD27 molecule)
- UNC93B1 (unc-93B1 regulator of TLR signaling)
- TICAM1 (TIR domain containing adaptor molecule 1)
